Disease: invasive ductal carcinoma
Species: Saccharomyces cerevisiae S288C
Database: Alliance of Genome Resources disease annotations
Description: A breast ductal carcinoma that is characterized by infiltration into the fibrous or fatty tissue of the breast outside of the duct where it originated.
Identifier: DOID:3008
Synonyms: ductal adenocarcinoma; infiltrating ductal carcinoma of breast; infiltrating duct carcinoma; infiltrating duct carcinoma of breast; infiltrating duct carcinomas; invasive breast ductal carcinoma
Parent terms: is a breast ductal carcinoma
Evidence codes: IEA electronic annotation

Associated genes (9):
- ARC35 (Arc35p): marker via orthology, IEA based on ARPC2 (Hsa)
- FKH1 (forkhead family transcription factor FKH1): marker via orthology, IEA based on FOXC1 (Hsa)
- HNT2 (bis(5'-adenosyl)-triphosphatase): implicated via orthology, IEA based on FHIT (Hsa)
- HRR25 (serine/threonine protein kinase HRR25): implicated via orthology, IEA based on CSNK1E (Hsa)
- IPL1 (aurora kinase): marker via orthology, IEA based on AURKA (Hsa)
- POL30 (proliferating cell nuclear antigen): marker via orthology, IEA based on PCNA (Hsa)
- RAD50 (MRX complex DNA-binding subunit): marker via orthology, IEA based on RAD50 (Hsa)
- SCH9 (serine/threonine protein kinase SCH9): implicated via orthology, IEA based on AKT1 (Hsa)
- STE6 (ATP-binding cassette a-factor transporter STE6): implicated via orthology, IEA based on ABCB1 (Hsa)
